ZFC3H1 (Homo sapiens): relations recorded in MSigDB transcription factor motif sets

ZFC3H1 has its expression controlled by AHR; POU2F1.